Organism: Homo sapiens
Source: Harmonizome dataset GO Biological Process Annotations 2023
Set type: biological process
Association: gene-biological process associations from curated gene annotations
Measurement: association by literature curation

Genes (18):
- TRIM11 (tripartite motif containing 11)
- TRIM32 (tripartite motif containing 32)
- TRIM13 (tripartite motif containing 13)
- MDFIC (MyoD family inhibitor domain containing)
- TARBP2 (TARBP2 subunit of RISC loading complex)
- TRIM14 (tripartite motif containing 14)
- LARP7 (La ribonucleoprotein 7, transcriptional regulator)
- TRIM27 (tripartite motif containing 27)
- TRIM62 (tripartite motif containing 62)
- RSF1 (remodeling and spacing factor 1)
- HEXIM1 (HEXIM P-TEFb complex subunit 1)
- TRIM31 (tripartite motif containing 31)
- UBP1 (upstream binding protein 1)
- MID2 (midline 2)
- TRIM21 (tripartite motif containing 21)
- IFITM3 (interferon induced transmembrane protein 3)
- DHX9 (DExH-box helicase 9)
- ZFP36 (ZFP36 zinc finger CCCH-type)

Gene list: regulation of viral transcription
Any process that modulates the frequency, rate or extent of the transcription of the viral genome. (Gene Ontology, GO_0046782)
Link: http://amigo.geneontology.org/amigo/term/GO_0046782
